Set: endocrine gland cancer
Species: Homo sapiens
Database: Harmonizome dataset DISEASES Experimental Gene-Disease Association Evidence Scores
Description: An organ system cancer located_in endocrine system that is characterized by uncontrolled cellular proliferation of the hormone producing glands of the endocrine system. (Human Disease Ontology, DOID_170)
Set type: disease
Association: gene-disease associations by integrating evidence from experimental studies
Measurement: genetic association by data aggregation from genome-wide association and other genetic association studies

Genes (40):
FOXE1 BACH1 TFF1 KLF12 PRLHR TAFA5 NR5A2 DAB2 DIRC3 MBIP NRG1 IL17F ABO SBF2 TFRC FOXQ1 BICD1 CLPTM1L DPP6 LDLRAD4 PLA2G5 PRB2 DAPK1 DELEC1 GRID1
NCKAP5 FAM91A1 CRBN RNF149 MYO1D NDFIP2 THSD7B PRKN DCP1B RNF43 CACNA1C SHH PRPSAP2 PCDH9 GTF2H1
